Organism: Homo sapiens
Source: Enrichr library Enrichr Users Contributed Lists 2020
Set type: gene lists contributed by users
Resource: https://maayanlab.cloud/Enrichr

Genes (29):
- ANXA1 (annexin A1)
- APOA2 (apolipoprotein A2)
- APOA4 (apolipoprotein A4)
- C1QC (complement C1q C chain)
- C4A (complement C4A (Chido/Rodgers blood group))
- C4B (complement C4B (Chido/Rodgers blood group))
- C4B_2 (complement component 4B (Chido/Rodgers blood group), copy 2)
- CFD (complement factor D)
- CFI (complement factor I)
- CP (ceruloplasmin)
- DNM3 (dynamin 3)
- FDPS (farnesyl diphosphate synthase)
- FETUB (fetuin B)
- GDA (guanine deaminase)
- HRG (histidine rich glycoprotein)
- HSD17B4 (hydroxysteroid 17-beta dehydrogenase 4)
- ITIH3 (inter-alpha-trypsin inhibitor heavy chain 3)
- ITIH4 (inter-alpha-trypsin inhibitor heavy chain 4)
- LIFR (LIF receptor subunit alpha)
- LRG1 (leucine rich alpha-2-glycoprotein 1)
- ORM1 (orosomucoid 1)
- ORM2 (orosomucoid 2)
- RRAS (RAS related)
- STX11 (syntaxin 11)
- TRIM28 (tripartite motif containing 28)
- U2AF1 (U2 small nuclear RNA auxiliary factor 1)
- UBQLN1 (ubiquilin 1)
- VTA1 (vesicle trafficking 1)
- VTN (vitronectin)

Gene list: LFQ-averaged groups-wt/tg-TTest sig-2fold down tg
